Gene list: PMC7299312-pgen.1008601.s013.xlsx-NUP Down All treatments-Unnamed 6
Species: Homo sapiens
Database: Enrichr library Rummagene signatures
Study: PMC7299312
Set type: gene sets mined from supplementary tables of open-access papers
Resource: https://rummagene.com/

Labelled down (49):
ACKR4, AMIGO2, ARHGAP29, ATP8B1, ATXN7L1, BDNF, C4A, C4B, C4B_2, CCDC14, CCDC80, CD34, CXCL12, DACH1, ENC1, FHOD3, FJX1, GABRE, GUCY1B1, HPSE2, ITGA6, KRT19, LAMA4, MMP16, MYO1B,
NCAM2, NLGN1, PDE5A, PGRMC1, PLCB1, PLEKHG1, PLPP1, PPP1R3C, PTPRD, PTPRK, RARRES2, RASSF2, RIPOR2, ROBO2, SFRP1, SMAD3, SNRK, STIM2, SYTL5, TENT5C, TGFBI, TMEM130, TNFRSF19, TRERF1
